abnormal cochlear inner hair cell morphology
Mus musculus, Mouse Genome Informatics, Mammalian Phenotype annotations of single-gene genotypes

any structural anomaly in the sensory cells of the organ of Corti which are in synaptic contact with sensory as well as efferent fibers of the auditory nerve; there is a single row of flask-shaped inner hair cells tightly surrounded by supporting interphalangeal cells; the apical end of each cell is anchored to the cuticular plate and about 100 stereocilia arranged in a more or less linear (or shallow) U-shaped pattern extend from the cell's surface through the cuticular plate into the endolymphic space inferior to the tectorial membrane

Identifier: MP:0004393
Synonyms: abnormal cochlea auditory inner hair cell morphology; abnormal cochlear IHC morphology; abnormal cochlear inner hair cells
Parent terms: is a abnormal cochlear hair cell morphology
Child terms with annotated genes: abnormal cochlear inner hair cell number (32); cochlear inner hair cell degeneration (57); abnormal inner hair cell stereociliary bundle morphology (46); abnormal inner hair cell synaptic ribbon morphology (8); abnormal cochlear IHC efferent innervation pattern (7); abnormal cochlear IHC afferent innervation pattern (11)

Genes whose perturbation gives this phenotype (24):
- Psap (prosaposin): Psap<tm1Suz>/Psap<tm1Suz> PMID:17167097
- Fgf20 (fibroblast growth factor 20): Fgf20<tm1.1Dor>/Fgf20<tm1.1Dor> PMID:22235191
- Acan (aggrecan): Acan<cmd>/Acan<cmd> PMID:1952601
- Klc2 (kinesin light chain 2): Klc2<em1Jgao>/Klc2<em1Jgao> PMID:34014435
- Mctp1 (multiple C2 domains, transmembrane 1): Mctp1<dwnd>/Mctp1<dwnd> PMID:30217595
- Ptk7 (PTK7 protein tyrosine kinase 7): Ptk7<Gt(Betageo)1Matl>/Ptk7<Gt(Betageo)1Matl> PMID:15229603
- Lmx1a (LIM homeobox transcription factor 1 alpha): Lmx1a<bsd>/Lmx1a<bsd> PMID:23226461; Lmx1a<mtl>/Lmx1a<mtl> PMID:23226461
- Emx2 (empty spiracles homeobox 2): Emx2<Pdo>/Emx2<+> PMID:20057387
- m12Anu: m12Anu/m12Anu PMID:24086324
- Cys1 (cystin 1): Cys1<cpk>/Cys1<+> PMID:1952600
- Pou4f3 (POU domain, class 4, transcription factor 3): Pou4f3<tm1Rsd>/Pou4f3<tm1Rsd> PMID:8637595; Pou4f3<tm1Xia>/Pou4f3<tm1Xia> PMID:15254021
- Gfi1 (growth factor independent 1 transcription repressor): Gfi1<tm1Tmo>/Gfi1<tm1Tmo> PMID:15254021; Gfi1<tm4Tmo>/Gfi1<tm4Tmo> PMID:16397623; Gfi1<tm3(Gfib1)Tmo>/Gfi1<tm3(Gfib1)Tmo> PMID:16397623
- Whrn (whirlin): Whrn<wi>/Whrn<wi>; Whrn<wi>/Whrn<+> PMID:12124769
- Nfkb1 (nuclear factor of kappa light polypeptide gene enhancer in B cells 1, p105): Nfkb1<tm1Bal>/Nfkb1<tm1Bal> PMID:16571762
- Srrm4 (serine/arginine repetitive matrix 4): Srrm4<bv>/Srrm4<bv> PMID:8820880; Srrm4<bv>/Srrm4<bv> PMID:423972
- Grxcr1 (glutaredoxin, cysteine rich 1): Grxcr1<pi>/Grxcr1<pi> PMID:11276175; Grxcr1<pi-Tg(Eno2-Gabrb3)0370Brll>/Grxcr1<pi-Tg(Eno2-Gabrb3)0370Brll> PMID:15347914
- P2rx2 (purinergic receptor P2X, ligand-gated ion channel, 2): P2rx2<em1Xzl>/P2rx2<+> PMID:33791800
- Igf1r (insulin-like growth factor I receptor): Igf1r<tm2.1Arge>/Igf1r<tm2.1Arge> PMID:22159122
- Slc12a2 (solute carrier family 12, member 2): Slc12a2<tm2Bhk>/Slc12a2<tm2Bhk> PMID:11377879
- Scrib (scribbled planar cell polarity): Scrib<m51206BHubr>/Scrib<m51206BHubr> PMID:20215345
- Otof (otoferlin): Otof<tm1Ugds>/Otof<tm1Ugds> PMID:17055430
- Lhfpl5 (lipoma HMGIC fusion partner-like 5): Lhfpl5<tm1Kjn>/Lhfpl5<tm1Kjn> PMID:17876667
- Sec24b (SEC24 homolog B, COPII coat complex component): Sec24b<krb>/Sec24b<krb> PMID:20215345
- Vangl2 (VANGL planar cell polarity 2): Vangl2<Lp>/Vangl2<Lp> PMID:20562861; Vangl2<tm1.2Yy>/Vangl2<tm1.2Yy> PMID:20562861; Vangl2<Lp>/Vangl2<tm1.2Mdea> PMID:22363783; 1 more

Further genes annotated to more specific terms (105):
- Cdkn2d (cyclin dependent kinase inhibitor 2D)
- Kcnq1 (potassium voltage-gated channel, subfamily Q, member 1)
- Synj2 (synaptojanin 2)
- Gata3 (GATA binding protein 3)
- Slc17a8 (solute carrier family 17 (sodium-dependent inorganic phosphate cotransporter), member 8)
- Atp2b2 (ATPase, Ca++ transporting, plasma membrane 2)
- Tmprss3 (transmembrane protease, serine 3)
- Gpsm2 (G-protein signalling modulator 2 (AGS3-like, C. elegans))
- Pax8 (paired box 8)
- Clic5 (chloride intracellular channel 5)
- Atp8b1 (ATPase, class I, type 8B, member 1)
- Pcdh15 (protocadherin 15)
- Nog (noggin)
- Slc44a2 (solute carrier family 44, member 2)
- Slc7a14 (solute carrier family 7 (cationic amino acid transporter, y+ system), member 14)
- Rest (RE1-silencing transcription factor)
- Lrrn1 (leucine rich repeat protein 1, neuronal)
- Slc26a4 (solute carrier family 26, member 4)
- Hes1 (hes family bHLH transcription factor 1)
- Cm (coloboma deletion region)
- Pls1 (plastin 1 (I-isoform))
- Esr2 (estrogen receptor 2 (beta))
- Ush1c (USH1 protein network component harmonin)
- Tmc1 (transmembrane channel-like gene family 1)
- Triobp (TRIO and F-actin binding protein)
- Cacna1d (calcium channel, voltage-dependent, L type, alpha 1D subunit)
- Hes5 (hes family bHLH transcription factor 5)
- Osbpl2 (oxysterol binding protein-like 2)
- Chd7 (chromodomain helicase DNA binding protein 7)
- Slc12a6 (solute carrier family 12, member 6)
- Eps8l2 (EPS8-like 2)
- Chrna10 (cholinergic receptor, nicotinic, alpha polypeptide 10)
- Casp3 (caspase 3)
- Slc26a5 (solute carrier family 26, member 5)
- Cib2 (calcium and integrin binding family member 2)
- Fzd4 (frizzled class receptor 4)
- Hr (Hr, lysine demethylase and nuclear receptor corepressor)
- Ripor2 (RHO family interacting cell polarization regulator 2)
- Gabrb2 (gamma-aminobutyric acid type A receptor subunit beta 2)
- Nr2f1 (nuclear receptor subfamily 2, group F, member 1)
- Myo6 (myosin VI)
- Chrna9 (cholinergic receptor, nicotinic, alpha polypeptide 9)
- Slitrk6 (SLIT and NTRK-like family, member 6)
- Jag2 (jagged 2)
- Kcnma1 (potassium large conductance calcium-activated channel, subfamily M, alpha member 1)
- Myo15a (myosin XVA)
- Tomt (transmembrane O-methyltransferase)
- Ocm (oncomodulin)
- Wfs1 (wolframin ER transmembrane glycoprotein)
- Ush1g (USH1 protein network component sans)
- Klhl18 (kelch-like 18)
- Calca (calcitonin/calcitonin-related polypeptide, alpha)
- Tmem43 (transmembrane protein 43)
- Kcne1 (potassium voltage-gated channel, Isk-related subfamily, member 1)
- Gabrb3 (GABRB3, gamma-aminobutyric acid type A receptor subunit beta 3)
- Rdx (radixin)
- Myo7a (myosin VIIA)
- Cldn14 (claudin 14)
- Jag1 (jagged 1)
- Slc1a3 (solute carrier family 1 (glial high affinity glutamate transporter), member 3)
- Gpx1 (glutathione peroxidase 1)
- Nptn (neuroplastin)
- Ercc8 (excision repaiross-complementing rodent repair deficiency, complementation group 8)
- Espn (espin)
- Mkks (McKusick-Kaufman syndrome)
- Apoe (apolipoprotein E)
- Cdkn1b (cyclin dependent kinase inhibitor 1B)
- Adgrv1 (adhesion G protein-coupled receptor V1)
- Ercc6 (excision repair cross-complementing rodent repair deficiency, complementation group 6)
- Gabra5 (gamma-aminobutyric acid type A receptor subunit alpha 5)
- Fgfr1 (fibroblast growth factor receptor 1)
- Cdc14a (CDC14 cell division cycle 14A)
- Tprn (taperin)
- Crsl
- Slc4a7 (solute carrier family 4, sodium bicarbonate cotransporter, member 7)
- Wbp2 (WW domain binding protein 2)
- Clrn1 (clarin 1)
- Kcnj10 (potassium inwardly-rectifying channel, subfamily J, member 10)
- Atoh1 (atonal bHLH transcription factor 1)
- Tub (TUB bipartite transcription factor)
- Ptprq (protein tyrosine phosphatase receptor type Q)
- Six1 (sine oculis-related homeobox 1)
- Baiap2l2 (BAI1-associated protein 2-like 2)
- Elmod3 (ELMO/CED-12 domain containing 3)
- Barhl1 (BarH like homeobox 1)
- Marveld2 (MARVEL (membrane-associating) domain containing 2)
- Col11a1 (collagen, type XI, alpha 1)
- Bsn (bassoon)
- Fscn2 (fascin actin-bundling protein 2)
- Ntrk3 (neurotrophic tyrosine kinase, receptor, type 3)
- Map3k1 (mitogen-activated protein kinase kinase kinase 1)
- Ndp (Norrie disease (pseudoglioma) (human))
- Tmtc4 (transmembrane and tetratricopeptide repeat containing 4)
- Scarb2 (scavenger receptor class B, member 2)
- Slc19a2 (solute carrier family 19 (thiamine transporter), member 2)
- Pknox2 (Pbx/knotted 1 homeobox 2)
- Gjb6 (gap junction protein, beta 6)
- Msrb3 (methionine sulfoxide reductase B3)
- Usp53 (ubiquitin specific peptidase 53)
- Ildr1 (immunoglobulin-like domain containing receptor 1)
- rda
- Eya1 (EYA transcriptional coactivator and phosphatase 1)
- Myo3a (myosin IIIA)
- Cdh23 (cadherin related 23 (otocadherin))
- Sod1 (superoxide dismutase 1, soluble)
